Set: e2f6
Organism: Homo sapiens
Source: Harmonizome dataset GeneRIF Biological Term Annotations
Set type: biological term
Association: gene-biological term associations from literature-supported statements describing functions of genes
Measurement: association by literature curation
E2F transcription factor 6. This gene encodes a member of a family of transcription factors that play a crucial role in the control of the cell cycle. The protein encoded by this gene lacks the transactivation and tumor suppressor protein association domains found in other family members, and contains a modular suppression domain that functions in the inhibition of transcription. It interacts in a complex with chromatin modifying factors. There are pseudogenes for this gene on chromosomes 22 and X. Alternative splicing results in multiple transcript variants. [provided by RefSeq, May 2013] (NCBI Entrez Gene Database, 1876)

Genes (8):
CHEK1, BRCA1, IL13, E2F6, SMARCA4, MIR28, E2F1, E2F4
